Transcription factor: ZNF202 (zinc finger protein 202)
Species: Homo sapiens
Database: ChEA3 tissue library, lymphatic
Content: genes co-expressed with the factor in samples of this tissue

Co-expressed genes (300):
PARP6, ANKZF1, EIF2D, ZNF76, IFT27, MTMR14, ACTR5, LYG1, ZNF18, NFRKB, KRABD3, TMCO6, CCDC154, TTC13, ZNF34, ILKAP, HTRA2, MUTYH, CARMIL3, AUP1, LRRC23, TMEM255A, PPP1R3F, RPL28, CAPRIN2,
KRI1, MCF2, ACAP1, ARPC4-TTLL3, SGSM3, CDK5RAP1, SAFB, SUGP1, HAUS8, TJAP1, RP11-296A16.1, WASHC3, APOBEC3H, PRPF39, NCAPH2, PABPN1L, GRIPAP1, TRA2A, CLASRP, RPS16, LOC102724594, PFN4, VASP, PYCR2, RPUSD4,
TRAV16, MYL2, IGHV5-51, AMPD1, AKAP8, ZBTB49, AQP11, ZNF212, SPMIP6, EPO, DEFB124, RP11-793H13.10, ZNF239, RP5-874C20.8, SH3GL1P3, RP11-497J7.2, ARHGAP44, SUPT20H, TH, TRAV8-2, RP11-730G20.2, ZFP69, INMT-MINDY4, RASGRP2, ATRIP,
FRMPD4, DALRD3, STX4, RP11-146E13.5, DDX23, S100A6, TNNT2, RASGEF1C, GLYATL2, THYN1, IGLV8-61, ZNF530, ASIP, SMYD5, SLC4A1AP, ZNF700, LRRC56, TAB1, PRIMPOL, ZCWPW1, RNF167, PGC, PSME1, NHEJ1, CTD-2369P2.10,
UNC45B, METTL3, RP11-578F21.6, ZFP37, NAP1L1, RBM34, PRCC, LDB1, DDX41, TEX264, S100A9, SLN, TMIGD3, CDC16, DAZAP1, KCNQ4, RBM39, ZNF833P, DERL3, FAIM2, ZBTB17, XAB2, MBD2, NUP88, INTS9,
INTS8, EFHB, PTCD3, USP39, AIMP1, ATP5MF-PTCD1, MIOS, SPIN2A, PTPRN, PMF1-BGLAP, SYN1, ANXA11, TFPT, ZNF182, AC002985.3, PSD, PLCG1, FGF16, GFAP, DNAAF11, WDR4, ZNF692, POLM, MKX, RNF25,
PTPN23, LMTK3, LGALS12, CFAP46, CD81, KLHDC1, MAP7D1, PRDM8, ZNF653, DERL1, HFM1, PRMT1, OPTN, TUT1, CUTC, P2RX5, NFX1, CLK2, FUBP1, VAMP4, PCYT1B, ATOX1, NOAZFP, TNNI2, LA16C-60H5.7,
USP4, CNOT3, EIF1, UBE2M, INTS14, SFTPA1, PCYOX1L, GSTP1, SAAL1, SEPTIN3, CCDC136, IRF3, CNGB1, NAE1, MED24, CCAR2, MBD1, TMEM59, CHD3, MTIF3, IRX6, SRSF11, PSMC3IP, BCCIP, TRMT2B,
XPNPEP2, MYBPC2, SRRT, PPAN, TRAIP, PPP6R1, TFAP2E, SNRPD2, IFFO1, TDRD3, HDDC2, PDE6B, DNAJC4, SNAPC4, TRAPPC1, CCDC69, CEP164, TSNARE1, DBF4B, SF3B2, CPSF4, E2F5, INO80B, HERPUD1, ZNF707,
CLK4, RANGAP1, MAP1LC3C, ADGRB3, TRMT61B, RNF130, CCDC61, FUBP3, BEGAIN, BST2, EVL, FCN3, PPWD1, DDX51, SPAG4, PDRG1, TRIM63, MAT2B, CCDC78, CNNM3, AMPH, RARRES2, KLHL30, ZBTB14, SLC29A2,
DMAP1, MYF6, RP11-762I7.5, RNF220, EBF3, CXXC1, HPGDS, ZNF274, MRE11, ARHGAP25, C7, DDX24, MTRR, PRPF3, FOXRED1, LRSAM1, MISO1, OVGP1, DRC10, THRAP3, PRDX5, SLC25A12, PPIL2, LRRC24, SFTPB,
ZNF143, TREM2, ULK3, C3, ZNF251, TBC1D9B, UBA7, STAT6, LPCAT4, PTOV1, POP5, PAN2, CMTR1, NAT9, CIRSR, MAP4K1, JMJD6, THOC1, INTS10, MON1A, PARD6A, ZNF517, NPM2, HELQ, EBF4
